PDE6B
Homo sapiens, miEAA, NPInter mature

microRNAs (13):
- hsa-miR-1206
- hsa-miR-1234-3p
- hsa-miR-147a
- hsa-miR-205-3p
- hsa-miR-4273
- hsa-miR-4276
- hsa-miR-4302
- hsa-miR-4312
- hsa-miR-466
- hsa-miR-493-3p
- hsa-miR-592
- hsa-miR-644a
- hsa-miR-647
